Organism: Homo sapiens
Source: Rat Genome Database Pathway Ontology annotations
Evidence codes: ISO sequence orthology; TAS traceable author statement

Genes annotated directly (9):
- CHAT (choline O-acetyltransferase): TAS PMID:23677775
- RGS4 (regulator of G protein signaling 4): ISO PMID:22685433
- GRK2 (G protein-coupled receptor kinase 2): TAS PMID:23759942
- RGS2 (regulator of G protein signaling 2): ISO PMID:22685433
- SLC18A3 (solute carrier family 18 member A3): TAS PMID:23677775
- ACHE (acetylcholinesterase (Yt blood group)): TAS PMID:17786266
- GRK5 (G protein-coupled receptor kinase 5): ISO PMID:19478075
- SLC5A7 (solute carrier family 5 member 7): TAS PMID:23677775
- RGS6 (regulator of G protein signaling 6): ISO PMID:22685433

Further genes annotated to more specific terms (10):
CHRM1, CHRM2, CHRM3, CHRM4, CHRM5, GNA11, GNA14, GNAI1, GNAI2, GNAQ

Pathway: acetylcholine signaling pathway via muscarinic acetylcholine receptor
Acetylcholine signaling via the metabotropic muscarinic receptors exerts important roles in the central and peripheral nervous system, the autonomic nervous system and also in non-neuronal cells. The five G protein-coupled receptors can be classified according to the G proteins they engage. Receptors M1, M3 and M5 predominantly couple to Galphaq whereas receptors M2 and M4 predominantly couple to Galphai-mediated pathways. The signaling effects can be either excitatory or inhibitory.
Identifier: PW:0000843
Parent terms: is a acetylcholine signaling pathway
Child terms with annotated genes: acetylcholine signaling pathway via muscarinic acetylcholine receptors engaging G alphaq protein family (6); acetylcholine signaling pathway via muscarinic acetylcholine receptors engaging G alphai protein family (4)
